Set: TG(18:4(6Z,9Z,12Z,15Z)/22:5(7Z,10Z,13Z,16Z,19Z)/20:5(5Z,8Z,11Z,14Z,17Z))
Species: Homo sapiens
Database: Harmonizome dataset HMDB Metabolites of Enzymes
Link: http://www.hmdb.ca/metabolites/HMDB55521
Set type: metabolite
Association: protein-metabolite associations by manual literature curation
Measurement: association by literature curation

Genes (34):
APOA1 APOA4 APOA5 APOB APOC3 APOE CD36 CEL CES1 CETP CPT1A CPT1B CPT2 DGAT1 DGAT2 LIPA LIPC LIPE LIPF LIPG LPL MGLL MOGAT1 MOGAT2 MOGAT3
MTTP P4HB PLB1 PNLIP PNLIPRP1 PNLIPRP2 PNPLA3 PNPLA4 SLC27A1
